# hsa-miR-103b

Organism: Homo sapiens
Source: Harmonizome dataset TargetScan Predicted Nonconserved microRNA Targets
Set type: microRNA
Association: target gene-microRNA associations predicted using nonconserved miRNA seed sequences
Measurement: association by computational motif search

Genes (222):
ITGAX, RAB27B, RNF112, GSG1, CXCL9, SHOC2, ABITRAM, EIF2B2, RTCA, ZCWPW1, MRPL47, CARD11, CHUK, CLCA2, SMIM43, FAM171B, SGTB, KBTBD2, CCND2, CCDC144NL, HIKESHI, NAP1L2, ZNF501, BET1, KCNJ15,
EID2, KRT38, GPR160, REG4, GLDN, NPNT, KCND2, RPL28, RDX, COXFA4, FUS, ARID5B, FKBP10, PATJ, IL1RAP, EPX, SLC9C1, UBA6, RASL10A, FGFR1OP2, SPSB2, HYAL1, CIPC, ZNF333, CDH3,
SDS, MAP10, TAP2, GHR, TDG, TMEM177, UGT2A3, SMARCA5, IQGAP1, RAB20, HILPDA, TMEM243, PPARD, SNX27, ZNF737, RTN3, SLC9A9, BEGAIN, HEPHL1, ZNF518A, KBTBD8, KCNJ16, PKIB, PRSS8, KRT1,
RBAK, CSDC2, KCNIP2, CCNI2, PCDH15, NME8, PDCD11, SFRP4, APOBEC2, STK31, KLF17, CDK3, CDKN1B, KCNT2, LRRC59, CDC50B, SANBR, SAA2, DENND5A, GBP6, TGOLN2, SLC27A4, BMI1, COMMD3-BMI1, PSD2,
DCN, PRELID3B, SLC6A20, NT5DC1, ANKRD50, GART, ESS2, ADGRE2, GCC2, ICE2, ADRA1A, EEPD1, POT1, VSX1, LRATD1, SIM1, ONECUT2, PLEKHA8, HYCC1, ASPH, SIRT3, ATXN7L1, RGPD5, RGPD6, CDC20B,
POLH, SECTM1, MATCAP2, HACD4, RGPD8, PDS5B, SNX22, BBIP1, GRIPAP1, IPO11, NXPE1, SELE, COBL, DOCK7, CISD2, NEUROD4, ARSJ, ANKRD42, BTNL9, TCF21, TAF4, RGPD4, NUP93, CYBRD1, UBR2,
CENPA, ASCC3, TSTD3P, WBP2NL, SAFB, PLXDC1, ZNF805, PYROXD1, HIVEP1, TNFRSF19, GINS1, PPP1R3C, LRP2, PARM1, SNAP25, SBNO1, SEPSECS, C8orf48, ERO1B, RILPL2, SHC4, TNIP3, PML, YOD1, DCAF16,
SAYSD1, IL6, PGM3, TMEM215, NAPEPLD, ACTC1, WDR33, POTEC, OR2H1, SH3RF1, IFNG, MTFR1L, SRD5A1, DTHD1, TAPT1, KDELR2, OR52K2, MATR3, DMAC1, KIAA0040, SEC61A2, BRCC3, ALDH8A1, HMGA2, LMBR1,
SIX4, RBM11, PAPOLB, RELN, TM6SF2, BRD8, CTLA4, COL4A6, FBLN5, PTGER4, RALB, GNG2, RALA, CILK1, RWDD1, CRISP3, APEH, TRPA1, TRIM66, RNF170, HMGB3, CCR6

Link: http://www.targetscan.org/cgi-bin/targetscan/vert_70/targetscan.cgi?mirg=hsa-miR-103b
